Organism: Mus musculus
Source: miEAA, GO Annotations indirect mature

microRNAs (3):
- mmu-let-7b-5p
- mmu-miR-15a-5p
- mmu-miR-24-3p

microRNA set: regulation of membrane repolarization during atrial cardiac muscle cell action potential (GO:1905000)
